# ZBTB3 (zinc finger and BTB domain containing 3)

Organism: Homo sapiens
Source: ChEA3 tissue library, all tissues
Content: genes co-expressed with the factor in samples of this tissue

Co-expressed genes (300):
COPS7B, ARHGAP42P5, CRX, RPS6P20, RP11-6J24.3, CFAP74, NOX4, ZFP14, RP11-134F2.7, EFCAB11, SPMIP5, GFRAL, IGHVII-30-43, CINP, PODNL1, ZNF696, HYPK, MORN3, RP11-84O12.2, AC016712.1, RPS8, TCF23, SAG, GDF5, ZBTB8B,
ZNF70, TRIM73, P2RX5-TAX1BP3, CMB9-22P13.1, RP11-475C16.1, DUXAP7, MTFMT, RP11-483K5.2, RP11-307A17.2, PPP5D1P, CIMIP2A, SNRNP35, NLRP8, ZNF793, GABPB2, TSLIG3C, NPFFR1, C2orf92, PDCD6IPP2, USHBP1, CA5A, AP006285.1, AP006285.2, MCF2L2, CATSPERG,
ZNF527, AP4M1, C5AR2, AC156455.2, MPLKIP, CIBAR1P2, RP5-1000K24.2, ZNF713, NANOG, RPS6KA5, TMEM236, FAM221A, ZBTB8A, RP11-586D19.1, SERF1A, UPB1, LRRC57, HOXD11, ZNF556, KB-1980E6.2, GTF2IRD2, CNR2, ZNF674, GEMIN6, FCSK,
ZNF99, TMEM213, RP11-270M14.1, RP11-229P13.2, YWHAQP5, KCNG4, IFT22, NUGGC, INO80C, MANSC1, PDE4C, RPAIN, IZUMO2, PCDHB1, CFAP97D1, RP11-15G8.1, CCNB3P1, DRC8, ZNF726, GTF2A2, AC110926.4, PCDHGA8, CTD-2521M24.4, RP11-286N22.8, POLR3K,
RP11-515E23.1, CABP4, FBXO48, MTND4P30, BMPR1A, RP11-2I17.1, RILPL1, SP9, OPRD1, CEACAM22P, CTC-281F24.3, XPNPEP3, FFAR4, BNIP3P28, RPLP0P2, PKD2L2, AC083899.1, RP11-339B9.1, ZNF26, ZNF814, LRRC36, BCL2L15, SLC9A4, HCAR1, RP11-34P1.1,
PCDHA9, SLC35E3, OLA1P2, MPV17L, GTPBP10, C2orf81, RP3-507I15.1, PRR3, TMEM266, NKAP, ZNF584, HERC2P5, RPL36A-HNRNPH2, MRPS17, PKD1L2, AP4S1, TMEM192, PSMG4, CRPPA, FUT2, CHST12, RP11-566K19.12, LRMDA, OR7D2, DLEU1,
RBFA, BNIP3P37, OLA1P3, PKNOX1, TLCD2, HERC2P8, GLB1L3, ZNF665, MKRN9P, AL354828.2, AC009967.3, LYRM4, ABC7-42404400C24.1, SLC60A2, TSLIG1, VENTXP4, EBPL, TAF8, AC073065.3, AL353898.1, RSKR, C19orf25, AS3MT, ZNF785, RP11-809N15.3,
METTL2B, PDZD7, C4orf36, SLC25A16, TMEM105, RAD51C, ZNF829, AAMDC, DAND5, TMEM116, AC012454.4, SLC19A4P, RP11-134F2.8, RPP14, ZNF283, PIN4, RP11-1016B18.1, FOXL2NB, ZNF383, SNRPEP4, ZNF431, DOCK8-AS1, RP11-617J18.1, TCEANC2, KCNMB1,
WNT9B, CLLU1, ZNF891, RP11-356M20.1, FAM177A1, PDE12, PCDHB13, SLIRP, ZNF347, QTRT1, OPA3, RNFT2, RHD, ZNF8, RP11-1046B16.1, ZNF470, SLC14A2, SPRYD4, RAD51D, LSMEM2, ZNF843, SCLY, SPIRE2, LRTOMT, SLC36A2,
ZBTB25, POLN, NDUFAB1, RDH13, RP11-111M22.2, DISP2, LDHAL6CP, SNRPF, INGX, MRPS17P1, GSTO2, TRAPPC2, CYP3A43, TBXA2R, NOCT, RP11-346I3.2, GTF2IP7, ZNF20, RP11-570L14.1, RPL17-C18orf32, RP11-648O15.1, RP11-87O11.1, RP11-435I10.4, HINFP, AC005281.1,
ASB18, GPR82, SHROOM1, ZNF382, RP1-34L19.1, SHE, ZDHHC24, H4C3, RP11-64K12.1, DSTNP2, PSPN, HNRNPA1P54, BOLA2, ZSCAN5A, ATP1A4, ZKSCAN3, ZNF546, PTGES3L, ACOT13, CA5B, SLC9B1, ZNF850, EIF5AL1, TMEM52B, PROSER3,
CTD-2245F17.3, F2RL3, SH2D3A, TSPAN10, C1orf167, MYO18A, RP11-820K3.3, CARD14, AP003068.18, KCTD19, ZNF506, TAS2R4, IDO2, AC074019.2, ADAMTS7P4, TAF1L, ZNF835, BCAS4, ZNF774, ALG14, HOGA1, LHFPL5, NTMT1, PDE6A, PSMD10P2
